Gene set: Coal Tar
Species: Homo sapiens
Database: Harmonizome dataset CTD Gene-Chemical Interactions
Link: http://ctdbase.org/detail.go?type=chem&acc=D003033
Set type: chemical
Association: gene-chemical associations by manual literature curation
Measurement: association by literature curation

Genes (23):
- ACTB (actin beta)
- AHR (aryl hydrocarbon receptor)
- CALM1 (calmodulin 1)
- CYP1A1 (cytochrome P450 family 1 subfamily A member 1)
- CYP1B1 (cytochrome P450 family 1 subfamily B member 1)
- ETFB (electron transfer flavoprotein subunit beta)
- FLG (filaggrin)
- GAPDH (glyceraldehyde-3-phosphate dehydrogenase)
- HNRNPA2B1 (heterogeneous nuclear ribonucleoprotein A2/B1)
- HRNR (hornerin)
- HSPA1A (heat shock protein family A (Hsp70) member 1A)
- HSPB1 (heat shock protein family B (small) member 1)
- IL13 (interleukin 13)
- IL4 (interleukin 4)
- LGALS3 (galectin 3)
- MPO (myeloperoxidase)
- MYL6 (myosin light chain 6)
- NFE2L2 (NFE2 like bZIP transcription factor 2)
- NME1 (NME/NM23 nucleoside diphosphate kinase 1)
- PLA2G4C (phospholipase A2 group IVC)
- PPIB (peptidylprolyl isomerase B)
- RELA (RELA proto-oncogene, NF-kB subunit)
- STAT6 (signal transducer and activator of transcription 6)
